Organism: Homo sapiens
Source: Enrichr library DisGeNET
Set type: genes associated with a disease
Resource: https://www.disgenet.org

Genes (166):
ABCA4, ADAM9, AGBL5, AHI1, AIPL1, ALDH3A2, APC, ARHGEF18, ARL2BP, ARL6, ATF6, BBS2, BEST1, CA4, CACNA1F, CACNA2D4, CDH3, CDHR1, CEP164, CEP290, CERKL, CFAP418, CHM, CLDN19, CLRN1,
CNGA1, CNGA3, CNGB1, CNGB3, CNNM4, COX7B, CRB1, CRX, CTNNB1, DHDDS, DRAM2, EPG5, EYS, FAM161A, FLCN, FSCN2, GDF6, GNAT2, GUCA1A, GUCA1B, GUCY2D, HCCS, HGSNAT, IDH3B, IDS,
IFT140, IFT172, IFT54, IMPDH1, IMPG2, INVS, IQCB1, KCNJ13, KIF11, KIZ, KLHL7, LCA5, LMNA, LRAT, MAK, MERTK, MT-ATP8, MT-TL1, MTTP, NDUFB11, NEK2, NMNAT1, NPHP1, NPHP3, NPHP4,
NR2E3, NRL, OFD1, OPN1LW, OPN1MW, PAX6, PCARE, PCYT1A, PDE6A, PDE6B, PDE6C, PDE6G, PEPD, PEX1, PEX10, PEX11B, PEX12, PEX13, PEX14, PEX16, PEX19, PEX2, PEX26, PEX3, PEX5,
PEX6, PEX7, PHYH, PIEZO2, PITPNM3, PLK4, PNPLA6, POC1B, POMGNT1, PRCD, PROM1, PRPF3, PRPF31, PRPF4, PRPF6, PRPF8, PRPH2, RAB18, RAB28, RAB3GAP1, RAB3GAP2, RAX2, RBP3, RD3, RDH12,
REEP6, RGR, RHO, RIMS1, RLBP1, RMRP, RNF216, RNU4ATAC, ROM1, RP1, RP2, RP9, RPE65, RPGR, RPGRIP1, RRM2B, SAG, SCAPER, SDCCAG8, SEMA4A, SLC7A14, SNRNP200, SPATA7, SUMF1, TBC1D20,
TNFRSF11A, TNFRSF11B, TOPORS, TTC8, TTLL5, TUB, TUBGCP4, TUBGCP6, TULP1, TYR, UNC119, USH2A, WDR19, WRN, ZNF408, ZNF513

Gene set: Abnormality of retinal pigmentation
